GO term: mannose to fructose-6-phosphate catabolic process
Species: Rattus norvegicus
Database: Gene Ontology annotations
Description: The chemical reactions and pathways in which mannose, the aldohexose manno-hexose, is converted to fructose-6-phosphate.
Identifier: GO:0061611
Synonyms: mannose metabolism to fructose-6-phosphate
Parent terms: is a fructose 6-phosphate metabolic process; is a mannose catabolic process
Aspect: biological process
Evidence codes: IEA electronic annotation; ISO sequence orthology; ISS sequence or structural similarity

Genes annotated directly (1):
- Mpi (mannose phosphate isomerase): acts upstream of or within, ISO | involved in, ISS; IEA; ISO
